Organism: Homo sapiens
Source: Enrichr library ARCHS4 TFs Coexp
Set type: genes whose expression correlates most with the named gene across public RNA-seq samples
Resource: http://amp.pharm.mssm.edu/archs4

Genes (299):
SORBS1, ABLIM1, HSPB7, NDUFS1, MYBPC3, PKDCC, FRAS1, PPP1R13B, MYH6, HEPH, INPP5A, CCDC8, TRIM55, HACD1, FMOD, PDLIM5, DOK4, OPLAH, TEAD1, MYOCD, FBXO40, XIRP1, ATP2A2, NPPA, MFN2,
MYL2, TTN, CASQ2, TNNI1, AFAP1L1, RHOQ, MLIP, CRIP2, MYL7, EMC10, CORIN, PROS1, LRRN4, ANKRD1, NUDT4, SFRP5, PDK1, CNTN5, SH3BGR, OGDH, F8, SYNPO2L, ARHGEF17, THSD4, CKMT2,
TMTC1, TMEM245, PPARGC1A, MYOZ2, PRSS42P, DPF3, SMYD1, ACTN2, SLC4A3, POPDC2, CGNL1, RNF207, KIF13A, PRSS44P, BMP5, ACO2, CORO6, MPDZ, ATP2B4, LAMC1, NAV1, NFE2L1, PRELP, ITGAV, ADAMTS9,
SMPX, MMP15, MYH7, ZCCHC24, FHL2, TJP1, SLC27A6, SLMAP, PFKP, MXRA7, UNC5B, SLC8A1, FBN2, MYO18A, TGFB2, EXOC6B, CSRP3, FILIP1, NPPB, PDE3A, MFGE8, COL5A1, DMPK, CLIC4, PINK1,
LRRC37A15P, NEXN, ADAMTS15, HCN4, AC013461.1, HHATL, SNTA1, CACNA1C, MYL3, RBM20, LAMB1, ARHGAP42, GOT1, TOR3A, LAPTM4B, SLIT3, SLC25A4, KANK2, CNN1, SHD, MYOM1, KRABD3, OBSCN, UNC45B, ARHGAP10,
MRAS, PLEKHA7, MEF2A, GATA6, KIF1C, PLCXD3, MCC, TECRL, ADCY5, ENTREP1, BAMBI, PPP1R12B, MAP4, ITGB1BP2, RGS5, GATA4, MTUS2, MYH7B, ADPRHL1, MICAL3, XPO4, SORBS2, DENND5A, AKAP13, SCN5A,
GATA5, TLN2, MYL9, VCAN, SLC41A1, LTBP1, HAND1, LGR4, DES, PHLDB2, RRAD, KCNIP2, ADGRA2, RBM24, NEURL1B, HDAC5, ACTC1, PTPN21, SYNM, SVIL, NPY6RP, INTS10, COL4A2, CMYA5, DAG1,
MGAT5, GJA3, CCDC85C, NEBL, CDH2, CTNNA3, FLNC, TBX5, PPFIA4, STYXL2, SAMD4A, MYLK3, FITM2, CAMK2D, ADCY6, TNNC1, ITGA9, JPH2, SFRP1, LMOD2, NID2, A4GALT, KIF26B, DLC1, EDNRA,
FABP3, FREM2, KLHL24, CAND2, YAP1, TEAD3, CCDC183, CERS6, TNS1, PTPN13, OBSL1, COL11A2, TSPAN9, CNOT11, PLN, TACC2, COL21A1, TRIM63, LRRC10, PKP2, TOM1L2, FHOD3, CH17-472G23.4, SPEG, DPY19L2P1,
ABCA8, LDB3, ALPK3, SYTL5, IGSF9B, SPHKAP, PRSS35, PRICKLE1, HRC, NKX2-5, MYL4, MATN2, CCDC141, HSPB8, WNT2, TANC1, TPM1, PAM, PGM5, PTPRM, PLXNA4, CHRM2, PLA2G5, COL4A5, LAMA2,
BMP2, HSPB3, LAMB2, TNNI3, C1QTNF1, PALLD, B4GALNT3, RYR2, RHOBTB3, PTP4A3, PXDNL, PRKAA2, GPC1, SIPA1L2, GCOM1, NNT, SMAD6, SPTBN1, MYO18B, NTN3, PCDH7, POPDC1, PRSS45P, HAND2, COL3A1,
RNF150, TNNI3K, ALPK2, COL2A1, DGKI, LIFR, COL4A6, TAFA4, MMP23B, C14orf180, PDE4DIP, TNNT2, PALM2AKAP2, STRN, MYZAP, USP28, TBX18, DMD, COL18A1, NEK7, MYOM2, NUTM2A, CILP, ITGA7

Gene list: TBX20 human tf ARCHS4 coexpression
